# adult antennal lobe projection neuron lPN

Organism: Drosophila melanogaster
Source: FlyBase phenotype annotations (phenotypic class, or the anatomical structure affected)

Adult antennal lobe projection neuron that belongs to the dorsal (Notch OFF) hemilineage of the lateral antennal lobe neuroblast (ALl1) (Lin et al., 2012; Bates et al., 2020). Its cell body is located in the lateral part of the cell body rind of the antennal lobe.

Genes whose perturbation gives this phenotype (1):
- drl (derailed): drl<unspecified> (somatic clone) PMID:25378162; drl<unspecified> PMID:25378162

Further genes annotated to more specific terms (9):
caps chinmo ct N spdo sqz Su(H) Toll-6 tup

Identifier: FBbt:00007439
Synonyms: adult lPN; adult projection neuron lPN; lPN
Parent terms: is a supraesophageal ganglion neuron; is a BAlc Notch OFF hemilineage neuron; is a adult ALl1 lineage neuron; is a adult antennal lobe projection neuron; is a antennal lobe projection neuron of ALl1 lineage
Child terms with annotated genes: adult uniglomerular antennal lobe projection neuron lPN (9)
